GO term: protein localization to mitotic spindle pole body
Species: Candida albicans SC5314
Database: Gene Ontology annotations
Description: A process in which a protein is transported to, or maintained in, a location within a mitotic spindle pole body.
Identifier: GO:1902440
Synonyms: protein localisation in mitotic spindle pole body; protein localisation to mitotic spindle pole body; protein localization in mitotic spindle pole body
Parent terms: is a protein localization to spindle pole body
Aspect: biological process
Evidence codes: IEA electronic annotation

Genes annotated directly (1):
- CDC14 (phosphoprotein phosphatase): acts upstream of or within, IEA
